Organism: Caenorhabditis elegans
Source: Gene Ontology annotations
Aspect: biological process
Evidence codes: IBA biological aspect of ancestor; IEA electronic annotation; IEP expression pattern; IMP mutant phenotype

Genes annotated directly (8):
- mkk-4 (MAP kinase kinase mkk-4): involved in, IMP (part of axon regeneration) PMID:19164707
- nsy-1 (Mitogen-activated protein kinase kinase kinase nsy-1;mitogen-activated protein kinase kinase kinase): involved in, IMP PMID:12142542; IBA
- mlk-1 (Mitogen-activated protein kinase kinase kinase mlk-1): involved in, IMP (part of axon regeneration) PMID:19164707
- dlk-1 (Mitogen-activated protein kinase kinase kinase dlk-1): involved in, IMP (part of axon regeneration) PMID:19164707; IMP (happens during WBls:0000109; occurs in GABAergic neuron; part of axon regeneration) PMID:21670305
- pmk-3 (Mitogen-activated protein kinase pmk-3;mitogen-activated protein kinase): involved in, IMP (part of axon regeneration) PMID:19164707; IMP (happens during WBls:0000109; occurs in GABAergic neuron; part of axon regeneration) PMID:21670305
- pmk-1 (Mitogen-activated protein kinase pmk-1): involved in, IMP PMID:12142542; IEP (part of response to reactive oxygen species; part of response to superoxide) PMID:16166371; IEA
- mek-1 (Dual specificity mitogen-activated protein kinase kinase mek-1): involved in, IMP (part of axon regeneration) PMID:19164707
- sek-1 (Dual specificity mitogen-activated protein kinase kinase sek-1): involved in, IMP PMID:12142542

GO term: p38MAPK cascade
A MAPK cascade containing at least the p38MAPK (MAPK14) MAP kinase, or Hog1 in yeast. It starts with the activation of a MAP3K, and the consecutive activation of a MPK2K and of p38MAPK. The cascade can also contain an additional tier: the upstream MAP4K. The kinases in each tier phosphorylate and activate the kinases in the downstream tier. The p38MAPK cascade is activated by stress signals, including hyperosmolarity, as well as by G protein-coupled receptors, growth factors, and cytokines, and results in cellular responses such as cell proliferation, cell differentiation, apoptosis and inflammation.
Identifier: GO:0038066
Synonyms: p38 cascade; p38 MAPK cascade
Parent terms: is a MAPK cascade
